Skin Manifestations
Homo sapiens, Harmonizome dataset DisGeNET Gene-Phenotype Associations

Link: https://www.disgenet.org/browser/0/1/0/C0037285
Set type: phenotype
Association: gene-phenotype associations curated from genetic association studies
Measurement: genetic association by data aggregation from genome-wide association and other genetic association studies

Genes (49):
ACAD8, ACTA2, ALG8, BLOC1S2, BRAF, CASP1, CD1A, CDSN, COX8A, CXCL12, CXCR4, CYCS, CYP1A1, EGFR, ERCC2, FGFR3, FLCN, FLG, GGCX, GJB2, GSTM1, GSTO1, GSTT1, IFIH1, IFNG,
IL18, IL1A, IL1B, IL33, LGR6, MEN1, MICA, NT5E, PF4, PLEC, POSTN, SLC30A1, SLC30A2, SLC39A13, SLC39A4, STAT3, TEX11, TNF, TNFSF13B, TSC2, UROS, VDR, VEGFA, VPS33B
